# translation initiation factor binding

Organism: Drosophila melanogaster
Source: Gene Ontology annotations
Aspect: molecular function
Evidence codes: IBA biological aspect of ancestor; IEA electronic annotation; IPI physical interaction; ISS sequence or structural similarity

Binding to a translation initiation factor, any polypeptide factor involved in the initiation of ribosome-mediated translation.

Genes annotated directly (15):
- eIF2Bepsilon (eukaryotic translation initiation factor 2B subunit epsilon): enables, IEA; IBA
- btz (barentsz): enables, IPI with CG7483 PMID:14973490
- eIF4E3 (eukaryotic translation initiation factor 4E3): enables, ISS
- Gle1 (Gle1 RNA export mediator): enables, IBA
- Zpr1 (Zpr1): enables, ISS
- kra (krasavietz): enables, IPI with eIF2beta PMID:17409115
- eIF3f2 (eukaryotic translation initiation factor 3 subunit f2): enables, IEA; IBA
- vas (vasa): enables, IPI with eIF5B PMID:10678180
- eIF3f1 (eukaryotic translation initiation factor 3 subunit f1): enables, IEA; IBA
- eIF3m (eukaryotic translation initiation factor 3 subunit m): enables, ISS
- Polr2D (RNA polymerase II subunit D): enables, IBA
- eIF2beta (eukaryotic translation initiation factor 2 subunit beta): enables, IBA
- eIF3b (eukaryotic translation initiation factor 3 subunit b): enables, IEA
- pix (pixie): enables, IPI with eIF3b PMID:17392269; IPI with eIF3j PMID:17392269
- eIF3c (eukaryotic translation initiation factor 3 subunit c): enables, IEA

Further genes annotated to more specific terms (10):
eIF4E5 4E-T eIF5 mxt eIF4E7 Thor cup eIF4E4 eIF4G1 eIF4E1

Identifier: GO:0031369
Parent terms: is a protein binding
Child terms with annotated genes: eukaryotic initiation factor 4E binding (5); eukaryotic initiation factor 4G binding (5); eukaryotic initiation factor eIF2 binding (1)
